Gene set: NCI-H660
Species: Homo sapiens
Database: Harmonizome dataset COSMIC Cell Line Gene CNV Profiles
Description: Homo sapiens (human) lung; small cell lung cancer cell line, extrapulmonary origin; established from a 63 years adult caucasian male. Morphology: epithelial; cell type: neuroendocrine; Tumor stage E; derived from metastatic site: lymph node. (BRENDA Tissue and Enzyme Source Ontology, BTO_0001970)
Set type: cell line
Association: gene-cell line associations by copy number variation of gene across cell lines
Measurement: copy number variation by microarray

Low copy number (10):
- RNLS (renalase, FAD dependent amine oxidase)
- PTEN (phosphatase and tensin homolog)
- SNORA62 (small nucleolar RNA, H/ACA box 62)
- RALB (RAS like proto-oncogene B)
- GLI2 (GLI family zinc finger 2)
- INHBB (inhibin subunit beta B)
- LINC00114 (long independently transcribed non-coding RNA 114)
- ETS2 (ETS proto-oncogene 2, transcription factor)
- ERG (ETS transcription factor ERG)
- RAB9BP1 (RAB9B, member RAS oncogene family pseudogene 1)
